# ICD10:E783

Organism: Homo sapiens
Source: DISEASES (Jensen lab), knowledge channel; confidence from 1 to 5

Genes annotated directly (1):
- LPL (lipoprotein lipase): confidence 5, MedlinePlus
